Gene list: GOBP_BETA_D_GALACTOSE_CATABOLIC_PROCESS_VIA_UDP_GALACTOSE_LELOIR_PATHWAY
Species: Mus musculus
Database: MSigDB 2026.2.Mm, GO biological process
Description: beta-D-galactose catabolic process via UDP-galactose, Leloir pathway
Exact source: GO:0033499

Members (6):
- Gale (galactose-4-epimerase, UDP)
- Galk1 (galactokinase 1)
- Galm (galactose mutarotase)
- Galt (galactose-1-phosphate uridyl transferase)
- Mgat1 (mannoside acetylglucosaminyltransferase 1)
- Pgm1 (phosphoglucomutase 1)
